Disease: mitochondrial complex III deficiency nuclear type 2
Species: Homo sapiens
Database: Rat Genome Database disease ontology annotations
Description: A mitochondrial metabolism disease characterized by motor disability, with ataxia, apraxia, dystonia, and dysarthria, associated with necrotic lesions throughout the brain and has material basis in mutation in the TTC19 gene on chromosome 17. It has an autosomal recessive inheritance pattern.
Identifier: DOID:0060351
Synonyms: MC3DN2
Parent terms: is a mitochondrial complex III deficiency
Evidence codes: IAGP association of genotype and phenotype

Genes annotated directly (1):
- TTC19 (tetratricopeptide repeat domain 19): IAGP from ClinVar; IAGP from OMIM; IAGP from ClinVar PMID:17576681; 4 more
